microRNA set: positive regulation of skeletal muscle tissue development (GO:0048643)
Species: Rattus norvegicus
Database: miEAA, GO Annotations indirect mature

microRNAs (1):
- rno-miR-200a-3p
